# Pelvic Kidney

Organism: Homo sapiens
Source: Harmonizome dataset DisGeNET Gene-Disease Associations
Set type: disease
Association: gene-disease associations curated from genetic association studies
Measurement: genetic association by data aggregation from genome-wide association and other genetic association studies

A developmental defect in which a kidney is located in an abnormal anatomic position within the pelvis. (Human Phenotype Ontology, HP_0000125)

Genes (15):
- GTF2I (general transcription factor IIi)
- MLXIPL (MLX interacting protein like)
- GTF2IRD1 (GTF2I repeat domain containing 1)
- LIMK1 (LIM domain kinase 1)
- CCNQ (cyclin Q)
- FGFR1 (fibroblast growth factor receptor 1)
- ELN (elastin)
- STRA6 (signaling receptor and transporter of retinol STRA6)
- CLIP2 (CAP-Gly domain containing linker protein 2)
- RFC2 (replication factor C subunit 2)
- TRAF7 (TNF receptor associated factor 7)
- PUF60 (poly(U) binding splicing factor 60)
- RTTN (rotatin)
- BAZ1B (bromodomain adjacent to zinc finger domain 1B)
- TBL2 (transducin beta like 2)

Link: https://www.disgenet.org/browser/0/1/0/C0221209
